# chromosome, centromeric region (GO:0000775)

Organism: Caenorhabditis elegans
Source: WormEnrichr library Coexpression Predicted GO Cellular Component 2018
Set type: genes predicted for the term from their co-expression with genes already linked to it

Genes (53):
- sftb-1 (Splicing factor 3B subunit 1 domain-containing protein)
- ani-1 (Anillin-like protein 1)
- rsa-2 (Regulator of spindle assembly protein 2)
- spdl-1 (Spindly-like protein spdl-1)
- mcm-2 (DNA replication licensing factor MCM2)
- ctr-9 (RNA polymerase-associated protein CTR9)
- pole-1 (DNA polymerase epsilon catalytic subunit)
- lin-65 (ML domain-containing protein;RING-type domain-containing protein;uncharacterized protein)
- sdc-1 (C2H2-type domain-containing protein;Zinc finger protein sdc-1)
- lin-35 (Retinoblastoma-like protein homolog lin-35)
- hel-1 (Spliceosome RNA helicase DDX39B homolog)
- pqn-59 (Prion-like (glutamine/asparagine-rich) domain bearing protein pqn-59)
- efl-1 (E2F/DP family winged-helix DNA-binding domain-containing protein)
- emb-5 (Suppressor of Ty 6 homolog)
- smc-4 (Structural maintenance of chromosomes protein 4)
- npp-10 (Nuclear pore complex protein Nup98)
- ndc-80 (Kinetochore protein ndc-80)
- mel-28 (Protein mel-28)
- hcp-6 (Condensin-2 complex subunit hcp-6)
- hcp-1 (HoloCentric chromosome binding Protein)
- zen-4 (Kinesin-like protein)
- fcd-2 (FANCD2)
- rha-1 (ATP-dependent RNA helicase A;RNA helicase)
- scc-1 (Sister chromatid cohesion protein 1)
- him-1 (Structural maintenance of chromosomes protein 1)
- top-2 (DNA topoisomerase 2 top-2)
- nop-1 (Pseudocleavage protein nop-1)
- brc-1 (Breast cancer type 1 susceptibility protein homolog;RING-type E3 ubiquitin transferase BRCA1)
- pola-1 (DNA polymerase)
- cyk-4 (Rac GTPase-activating protein 1)
- cdl-1 (Histone RNA hairpin-binding protein)
- sin-3 (Paired amphipathic helix protein sin-3)
- phf-10 (PHD finger protein 10;PHD-type domain-containing protein)
- smc-3 (Structural maintenance of chromosomes protein 3)
- lex-1 (Tat-binding homolog 7)
- dpy-26 (Condensin complex subunit dpy-26)
- ced-9 (Apoptosis regulator ced-9)
- hsr-9 (Protein hsr-9)
- ubr-5 (E3 ubiquitin-protein ligase UBR5)
- prp-8 (Pre-mRNA-splicing factor 8 homolog)
- scc-3 (Cohesin subunit scc-3)
- icp-1 (Inner centromere protein ARK-binding domain-containing protein)
- mcm-4 (DNA replication licensing factor mcm-4)
- ctf-4 (WDHD1/CFT4 second beta-propeller domain-containing protein)
- isw-1 (Chromatin-remodeling complex ATPase chain isw-1)
- knl-2 (Kinetochore null protein 2)
- capg-1 (Condensin complex subunit capg-1)
- plk-1 (Serine/threonine-protein kinase plk-1)
- pig-1 (Maternal embryonic leucine zipper kinase)
- let-418 (Protein let-418)
- mes-4 (Histone-lysine N-methyltransferase mes-4)
- tim-1 (Protein timeless homolog)
- bmk-1 (Kinesin-like protein)
